# N-acetyltaurine hydrolase activity

Organism: Danio rerio
Source: Gene Ontology annotations
Aspect: molecular function
Evidence codes: IEA electronic annotation; ISS sequence or structural similarity

Catalysis of the reaction: N-acetyltaurine + H2O = acetate + taurine.

Genes annotated directly (1):
- pter (phosphotriesterase related): enables, ISS; IEA

Identifier: GO:0141215
Parent terms: is a hydrolase activity, acting on ester bonds
